Set: GOBP_MUSCLE_ORGAN_MORPHOGENESIS
Species: Homo sapiens
Database: MSigDB 2026.2.Hs, GO biological process
Description: muscle organ morphogenesis
Exact source: GO:0048644

Members (57):
ACTC1 ANKRD1 BMP10 BMP2 BMPR1A COL3A1 DLL4 DSP EDNRA EFEMP2 ENG FGFR2 FKBP1A FOXH1 HAND1 HEY2 ISL1 LRP2 MED1 MIR143 MIR145 MIR195 MYBPC3 MYH6 MYH7
MYL11 MYL2 MYL3 MYLK MYLK2 NKX2-5 NOG NOTCH1 NRG1 PKP2 POU4F1 PROX1 RBPJ RYR2 S1PR1 SHOX2 SMAD4 SMAD7 TBX1 TBX20 TCAP TGFB1 TGFB2 TGFBR1 TGFBR3
TNNC1 TNNI3 TNNT2 TPM1 TTN ZFPM1 ZFPM2
